PLEKHA6 (Homo sapiens): relations recorded in MSigDB transcription factor motif sets

PLEKHA6 has its expression controlled by ALX1; AR; ARNT; CEBPD; DDIT3; EBF2; HOXA4; HOXA9; IL10; MAX; MAZ; MEF2A; MEIS1; MYC; MYOD1; NF1; PAX4; PITX2; POU2F1; REPIN1; RUNX1; RUNX2; SMAD3; TCF3; TFAP4.
PLEKHA6 has its expression controlled by TGIF1; TP53; TRAF4; UBP1; VSX1; ZHX2.